Organism: Dictyostelium discoideum
Source: Gene Ontology annotations
Aspect: molecular function
Evidence codes: IBA biological aspect of ancestor; IEA electronic annotation; ISS sequence or structural similarity

Genes annotated directly (1):
- dgtB (dolichol-phosphate-mannose synthase): enables, IEA; ISS; IBA

GO term: dolichyl-phosphate beta-D-mannosyltransferase activity
Catalysis of the reaction: GDP-mannose + dolichyl phosphate = GDP + dolichyl D-mannosyl phosphate.
Identifier: GO:0004582
Synonyms: dolichol-phosphate-mannose synthase activity; DPM synthase activity
Parent terms: is a mannosyltransferase activity
